Organism: Macaca mulatta
Source: Gene Ontology annotations
Aspect: molecular function
Evidence codes: IEA electronic annotation

Genes annotated directly (1):
- CDADC1: enables, IEA

GO term: dCTP deaminase activity
Catalysis of the reaction: dCTP + H2O + H+ = dUTP + NH4+.
Identifier: GO:0008829
Parent terms: is a hydrolase activity, acting on carbon-nitrogen (but not peptide) bonds, in cyclic amidines; is a deaminase activity
